Organism: Homo sapiens
Source: Harmonizome dataset HMDB Metabolites of Enzymes
Set type: metabolite
Association: protein-metabolite associations by manual literature curation
Measurement: association by literature curation

Genes (34):
- PNLIP (pancreatic lipase)
- CPT1B (carnitine palmitoyltransferase 1B)
- APOC3 (apolipoprotein C3)
- LIPF (lipase F, gastric type)
- LPL (lipoprotein lipase)
- APOE (apolipoprotein E)
- PNLIPRP2 (pancreatic lipase related protein 2 (gene/pseudogene))
- PNLIPRP1 (pancreatic lipase related protein 1)
- PLB1 (phospholipase B1)
- CES1 (carboxylesterase 1)
- CETP (cholesteryl ester transfer protein)
- LIPG (lipase G, endothelial type)
- DGAT1 (diacylglycerol O-acyltransferase 1)
- MOGAT1 (monoacylglycerol O-acyltransferase 1)
- CPT2 (carnitine palmitoyltransferase 2)
- LIPA (lipase A, lysosomal acid type)
- CPT1A (carnitine palmitoyltransferase 1A)
- SLC27A1 (solute carrier family 27 member 1)
- CEL (carboxyl ester lipase)
- APOA4 (apolipoprotein A4)
- APOB (apolipoprotein B)
- PNPLA4 (patatin like domain 4, phospholipase and triacylglycerol lipase)
- CD36 (CD36 molecule (CD36 blood group))
- MOGAT2 (monoacylglycerol O-acyltransferase 2)
- DGAT2 (diacylglycerol O-acyltransferase 2)
- APOA5 (apolipoprotein A5)
- APOA1 (apolipoprotein A1)
- PNPLA3 (patatin like domain 3, 1-acylglycerol-3-phosphate O-acyltransferase)
- MGLL (monoglyceride lipase)
- MOGAT3 (monoacylglycerol O-acyltransferase 3)
- P4HB (prolyl 4-hydroxylase subunit beta)
- LIPE (lipase E, hormone sensitive type)
- MTTP (microsomal triglyceride transfer protein)
- LIPC (lipase C, hepatic type)

Gene set: TG(14:0/20:4(5Z,8Z,11Z,14Z)/24:1(15Z))
Link: http://www.hmdb.ca/metabolites/HMDB42645
